# FOXP2 (forkhead box P2)

Organism: Homo sapiens
Source: ChEA3 tissue library, hematopoietic
Content: genes co-expressed with the factor in samples of this tissue

Co-expressed genes (300):
TMPRSS7 CHST5 CELF4 MTHFD2P1 PTGIR CYB5R5 PTGES3L SCRG1 RP11-118E9.1 ZNF320 NYAP2 RP11-204C16.4 RP11-14N4.1 ZNF702P LINC02693 BCDIN3D RP4-738P15.4 AC009120.8 C5orf52 KRT125P CCDC185 SYP PRR23B RP11-440J4.2 RP4-592A1.4
RP11-180P8.5 RP11-115A15.4 RP11-235D19.2 OR2W4P HMGN1P14 GCM1 RP11-173A6.2 RP11-136I13.2 CELF5 EMX2 RP11-849H4.2 OR2AO1P ARSH SCGB2A1 NOVA1 RP4-612B15.2 PINLYP RPS3AP46 LMO3 CTRC GPR85 SDC3 NUPR1 TRIM72 RP11-93H10.1
PPM1N PNLIPP1 KLLN AL590763.5 SLC25A48 CACNA1A RMND5B C7orf33 FUT2 PDGFA RP11-626I20.1 ZNF66 SLC16A4 SOCS2P2 SSTR2 AC083899.1 TFAP4 MIR9-1HG ZNF688 RP11-113I24.1 TACC1P1 RP11-354K4.1 POU2F3 F13B PCDHA9
PPIL6 APELA PTPRB BAIAP2L1 ACSM2B RP11-321E2.2 MARCKSL1P2 CCDC144CP GABBR2 PCDHB1 CTC-539A10.7 SFI1 CAMK2B RPGRIP1 AC091493.1 MOGAT3 ARHGAP15 UBTFL9 GRIA4 RP11-548K12.1 CYP4F62P FAM110D GPLD1 MYO15A ZNF483
CYP4F8 DUXAP9 TACC2 PGBD4 RP11-93O17.2 FBXO48 CNKSR2 LRTM1 AP4S1 EMP2 ALG14 TSPAN10 ZNF813 SLC25A21 FAM3A CCR4 LRRC37A FBXO27 KRT222 ANKS4B CATSPERG FAM153CP MORN4 EFR3B LRRN4CL
SIGLEC27P AC004386.4 MAS1 NPFFR1 AC156455.2 PCNX2 SLC3A1 FSD2 UNC5D PSMB11 NDUFAF6 AL691477.1 DPP6 TCF23 NIFKP4 RP5-928E24.4 LGI1 RP1-34L19.1 CTD-2062F14.2 AC008686.1 RP11-471N19.1 PABPC1P8 SCIN CA5A ABC7-42418200C9.1
OR7D2 ZNF525 TIMM50 TLCD2 RP11-526A4.1 KCNK4 BMPR1A RBFOX3 PDE4C GLB1L3 KCNG4 CDON LLNLF-187D8.1 ENPP1 TFAP2C EYS RP11-43P5.1 RP11-451G4.2 SLC29A4 AC005752.10 PPIAL4G GDNF MARVELD3 SAMD5 FAAP20
PLG RAB12 LRRC34P1 SHISA9 DRAXIN AC006509.7 RP1-296G17.3 ZNF414 PKD1L2 OPRD1 MOBP PRSS27 NBPF11 ZNF850 RSRC1 GBP1P1 GGT6 ZNF578 PLEKHH1 AVIL FAM220CP PIGR OPRK1 TSLIG3C RP11-617J18.1
HIF3A MRPS17P1 FGF8 MYH7B ZNF969P CEP126 ZNF382 ARHGAP44 RP5-875O13.6 FAR2P4 WTIP OPA3 AACS SLC5A5 RPS6KL1 AC005086.2 YWHAQP5 SPATA6L RP11-358L22.2 SH2D3A RP11-149P14.1 ZNF556 SLC22A9 ST8SIA1 ZNF713
AC025335.1 NEXMIF GJC1 AC002429.5 TRIML2 RP11-628J14.1 ADAM29 TMC7 CFAP69 MS4A10 CACNA1E PLA2G4C RP11-382D8.5 ASGR1 TINCR CSKMT DLK2 LA16C-60G3.8 PRKN RAD51D ACBD7 KSR2 AGBL2 IQANK1 NBPF15
TTPA SLC47A1 NICN1 CDKL1 MARCHF1 VSTM4 GID4 SCUBE1 KRT20 PROM2 CNDP1 RPLP0P2 RP11-154D6.2 HAGHL ZNF527 RIMS2 DMWD MCF2L2 SLITRK2 CHST6 CRB1 HAMP COLEC12 ITK LASP1NB
SIX3 CPEB1 RP11-536C10.12 TP53TG3GP PITX1 CFAP74 DRC3 SLC28A2 KCTD19 PPARG GPR35 NANOGP1 SHISA2 XKR4 SCLY HMGB1P39 CCDC27 RHOXF2B Z97634.3 PLPP2 AJAP1 AC073065.3 CA6 CYP2B7P FITM2
